Organism: Homo sapiens
Source: Harmonizome dataset GeneSigDB Published Gene Signatures
Set type: PubMedID
Association: gene-PubMedID associations by PubMedID of publication reporting gene signature
Measurement: association by data aggregation

Genes (23):
- FABP7 (fatty acid binding protein 7)
- ENO2 (enolase 2)
- NNMT (nicotinamide N-methyltransferase)
- ANGPTL4 (angiopoietin like 4)
- SLC2A1 (solute carrier family 2 member 1)
- LOX (lysyl oxidase)
- FN1 (fibronectin 1)
- HLA-DQB1 (major histocompatibility complex, class II, DQ beta 1)
- TNFAIP6 (TNF alpha induced protein 6)
- APOC1 (apolipoprotein C1)
- RGS1 (regulator of G protein signaling 1)
- FCGR3A (Fc gamma receptor IIIa)
- BHLHE41 (basic helix-loop-helix family member e41)
- EGLN3 (egl-9 family hypoxia inducible factor 3)
- PTPN21 (protein tyrosine phosphatase non-receptor type 21)
- PLOD2 (procollagen-lysine,2-oxoglutarate 5-dioxygenase 2)
- VWF (von Willebrand factor)
- RNASET2 (ribonuclease T2)
- CP (ceruloplasmin)
- SCARB1 (scavenger receptor class B member 1)
- ENPP3 (ectonucleotide pyrophosphatase/phosphodiesterase 3)
- VEGFA (vascular endothelial growth factor A)
- IGFBP3 (insulin like growth factor binding protein 3)

Set: 11493696-TableS2
Study: PMID:11493696
Link: http://genesigdb.org/genesigdb/signaturedetail.jsp?signatureId=11493696-TableS2
